# carboxy-lyase activity

Organism: Arabidopsis thaliana
Source: Gene Ontology annotations
Aspect: molecular function
Evidence codes: IBA biological aspect of ancestor; IDA direct assay; IEA electronic annotation

Catalysis of the nonhydrolytic addition or removal of a carboxyl group to or from a compound.

Genes annotated directly (3):
- AAS (Pyridoxal phosphate (PLP)-dependent transferases superfamily protein): enables, IEA; IBA
- EMB1075 (Pyridoxal phosphate (PLP)-dependent transferases superfamily protein): enables, IDA PMID:39287621; IEA
- TYRDC (L-tyrosine decarboxylase): enables, IEA; IBA

Genes annotated directly: enables, IEA (14):
ADC1, AXS2, AXS1, AT2G03690, AT5G01320, AT5G48220, AT2G35450, AT3G54250, PDC3, AT4G33070, AT2G04400, ADC2, PDC2, MVD1

Further genes annotated to more specific terms (54):
- AT2G05140 (phosphoribosylaminoimidazole carboxylase family protein / AIR carboxylase family protein)
- AT2G07732 (Ribulose bisphosphate carboxylase large chain, catalytic domain-containing protein)
- AT2G37690 (phosphoribosylaminoimidazole carboxylase, putative / AIR carboxylase)
- AT3G02770 (Ribonuclease E inhibitor RraA/Dimethylmenaquinone methyltransferase)
- AT3G14390 (Pyridoxal-dependent decarboxylase family protein)
- AT3G17717 (S-adenosylmethionine decarboxylase proenzyme)
- AT3G17720 (Pyridoxal phosphate (PLP)-dependent transferases superfamily protein)
- AT3G25570 (Adenosylmethionine decarboxylase family protein)
- AT3G54470 (uridine 5'-monophosphate synthase / UMP synthase (PYRE-F) (UMPS))
- AT4G04320 (malonyl-CoA decarboxylase family protein)
- AT5G11880 (Pyridoxal-dependent decarboxylase family protein)
- AT5G15950 (Adenosylmethionine decarboxylase family protein)
- AT5G16450 (Ribonuclease E inhibitor RraA/Dimethylmenaquinone methyltransferase)
- AT5G56260 (Ribonuclease E inhibitor RraA/Dimethylmenaquinone methyltransferase)
- ATHAL3B (Flavoprotein)
- AtMg00280
- AUD1 (NAD(P)-binding Rossmann-fold superfamily protein)
- BUD2 (Adenosylmethionine decarboxylase family protein)
- CXE20 (carboxyesterase 20)
- GAD (glutamate decarboxylase)
- GAD2 (glutamate decarboxylase 2)
- GAD3 (glutamate decarboxylase 3)
- GAD4 (glutamate decarboxylase 4)
- GAD5 (glutamate decarboxylase 5)
- HAL3A (HAL3-like protein A)
- HEME1 (Uroporphyrinogen decarboxylase)
- HEME2 (Uroporphyrinogen decarboxylase)
- NADP-ME1 (NADP-malic enzyme 1)
- NADP-ME2 (NADP-malic enzyme 2)
- NADP-ME3 (NADP-malic enzyme 3)
- NADP-ME4 (NADP-malic enzyme 4)
- PAD3 (Cytochrome P450 superfamily protein)
- PCK1 (phosphoenolpyruvate carboxykinase 1)
- PCK2 (phosphoenolpyruvate carboxykinase 2)
- PPC1 (phosphoenolpyruvate carboxylase 1)
- PPC2 (phosphoenolpyruvate carboxylase 2)
- PPC3 (phosphoenolpyruvate carboxylase 3)
- PPC4 (phosphoenolpyruvate carboxylase 4)
- PSD1 (phosphatidylserine decarboxylase 1)
- PSD2 (phosphatidylserine decarboxylase 2)
- PSD3 (phosphatidylserine decarboxylase 3)
- rbcL (ribulose-1,5-bisphosphate carboxylase/oxygenase large subunit)
- RBCS1A (ribulose bisphosphate carboxylase small chain 1A)
- RBCS1B (Ribulose bisphosphate carboxylase (small chain) family protein)
- RBCS2B (Ribulose bisphosphate carboxylase (small chain) family protein)
- RBCS3B (Ribulose bisphosphate carboxylase (small chain) family protein)
- SAMDC (S-adenosylmethionine decarboxylase)
- TTL
- UXS1 (UDP-glucuronic acid decarboxylase 1)
- UXS3 (UDP-glucuronic acid decarboxylase 3)
- UXS4 (UDP-xylose synthase 4)
- UXS5 (UDP-XYL synthase 5)
- UXS6 (UDP-XYL synthase 6)
- YUC4 (Flavin-binding monooxygenase family protein)

Identifier: GO:0016831
Synonyms: decarboxylase activity
Parent terms: is a carbon-carbon lyase activity
Child terms with annotated genes: adenosylmethionine decarboxylase activity (5); aromatic-L-amino-acid decarboxylase activity (1); diphosphomevalonate decarboxylase activity (2); glutamate decarboxylase activity (6); indole-3-glycerol-phosphate synthase activity (2); orotidine-5'-phosphate decarboxylase activity (1); phosphatidylserine decarboxylase activity (3); phosphoenolpyruvate carboxykinase activity (6); phosphopantothenoylcysteine decarboxylase activity (2); phosphoribosylaminoimidazole carboxylase activity (2); pyruvate decarboxylase activity (4); tyrosine decarboxylase activity (1); uroporphyrinogen decarboxylase activity (2); arginine decarboxylase activity (2); diaminopimelate decarboxylase activity (2); oxaloacetate decarboxylase activity (7); dihydrocamalexic acid decarboxylase activity (1); ribulose-bisphosphate carboxylase activity (7); 4-hydroxyphenylacetate decarboxylase activity (1); indolepyruvate decarboxylase activity (1); UDP-glucuronate decarboxylase activity (8); malonyl-CoA decarboxylase activity (1); 2-oxo-4-hydroxy-4-carboxy-5-ureidoimidazoline decarboxylase activity (1); serine decarboxylase activity (1); UDP-D-apiose synthase activity (2); 3,4-dihydroxyphenylacetaldehyde synthase activity (1); 4-hydroxy-3-methoxy-5-polyprenylbenzoate decarboxylase activity (1); phenylacetaldehyde synthase activity (1)
